# rno-miR-450b-5p

Organism: Rattus norvegicus
Source: miRDB v6.0
Method: targets predicted by MirTarget, scored from 50 to 100; a score above 80 is most likely real

Predicted targets, score 80 to 90 (2):
Arl5b, Prkx

Predicted targets, score 90 to 100 (1):
Dusp10
